Organism: Homo sapiens
Source: miEAA, miRTarBase mature

microRNAs (84):
hsa-miR-1197, hsa-miR-122-5p, hsa-miR-124-3p, hsa-miR-1277-5p, hsa-miR-1296-3p, hsa-miR-143-5p, hsa-miR-149-3p, hsa-miR-1827, hsa-miR-1910-3p, hsa-miR-194-3p, hsa-miR-198, hsa-miR-2110, hsa-miR-214-5p, hsa-miR-215-3p, hsa-miR-2355-5p, hsa-miR-2467-3p, hsa-miR-3135b, hsa-miR-3153, hsa-miR-3197, hsa-miR-335-5p, hsa-miR-3612, hsa-miR-3652, hsa-miR-3657, hsa-miR-3679-3p, hsa-miR-4270,
hsa-miR-4271, hsa-miR-4422, hsa-miR-4430, hsa-miR-4441, hsa-miR-4481, hsa-miR-4505, hsa-miR-4510, hsa-miR-4635, hsa-miR-4649-3p, hsa-miR-4669, hsa-miR-4687-3p, hsa-miR-4723-5p, hsa-miR-4725-3p, hsa-miR-4728-5p, hsa-miR-4745-5p, hsa-miR-4787-5p, hsa-miR-484, hsa-miR-488-3p, hsa-miR-491-5p, hsa-miR-500b-3p, hsa-miR-504-3p, hsa-miR-5094, hsa-miR-513a-5p, hsa-miR-551b-5p, hsa-miR-5693,
hsa-miR-5698, hsa-miR-5787, hsa-miR-6077, hsa-miR-6127, hsa-miR-6129, hsa-miR-6130, hsa-miR-6133, hsa-miR-6499-3p, hsa-miR-650, hsa-miR-6511a-5p, hsa-miR-6514-3p, hsa-miR-6722-5p, hsa-miR-6733-5p, hsa-miR-6739-5p, hsa-miR-6747-3p, hsa-miR-6754-5p, hsa-miR-6765-5p, hsa-miR-6773-3p, hsa-miR-6780b-5p, hsa-miR-6785-5p, hsa-miR-6793-3p, hsa-miR-6811-3p, hsa-miR-6825-5p, hsa-miR-6842-3p, hsa-miR-6849-3p,
hsa-miR-6870-5p, hsa-miR-6873-5p, hsa-miR-6879-3p, hsa-miR-6883-5p, hsa-miR-7111-5p, hsa-miR-7114-5p, hsa-miR-7153-3p, hsa-miR-7974, hsa-miR-889-5p

microRNA set: ECE1
